Organism: Homo sapiens
Source: Harmonizome dataset InterPro Predicted Protein Domain Annotations
Set type: protein domain
Association: protein-protein domain associations by sequence similarity to domain signatures
Measurement: association by computational motif search

Genes (7):
PPL, PLEC, EPPK1, MACF1, DSP, DST, EVPL

Gene list: Plectin repeat
Link: https://www.ebi.ac.uk/interpro/entry/IPR001101
